# FERD3L (Fer3 like bHLH transcription factor)

Organism: Homo sapiens
Source: ChEA3 tissue library, skin
Content: genes co-expressed with the factor in samples of this tissue

Co-expressed genes (300):
C1R FMOD SLIT3 FBLN2 SOD3 PLPP3 PTGIS PODN ISLR PRELP ADGRD1 SVEP1 ADAM33 ADRA2A C1S SERPING1 OR51F5P OR1J4 RP5-1024G6.9 NFIX GPR101 EGFL6 OR4D11 OR4S1 IGFBP4
LRP1 COL8A2 RIPOR3 AEBP1 TWIST2 CD248 MRC2 CSF1 OR10Z1 AC090954.5 OR1A2 OR10J1 NFATC4 COL12A1 TNS2 IL1R1 COL6A1 CYB5R3 ADGRA2 LAMB2 FBLN1 OR4X1 FBLN5 OR2W5 CRLF1
NCR2 ZCCHC24 KCNK15 CLEC3B OR2G3 SNED1 SSC5D LAMA4 OR1L1 COL6A2 MXRA8 MEGF6 PCOLCE FNDC1 NFASC PRRX2 MMP2 GAS6 OR12D2 ADAMTS10 HSPB6 VASN PDGFRL PTX3 RAB3IL1
TMEM119 RFLNA PDGFRB ZBTB47 OR10P1 A4GALT CCER1 ENG CPZ OR10H4 PLBD2 OR1L3 EFEMP2 MFAP4 OR4D5 HSPB7 NTN1 MRGPRF LMCD1 CXCL12 PCOLCE2 LRRC3C LOXL1 RECK OR3A4P
OR5C1 GDF2 COL16A1 CFB C1RL GGTLC4P CYBRD1 CNTNAP1 RSPO3 OR2Z1 PLXND1 ACE HSPG2 RCN3 OR51F2 KANK2 GLIS2 ARHGEF25 NFIC CREB3L1 ADAMTS2 CEMIP SLC39A8 COL1A1 OR4N4
EPHX1 RP11-958N24.1 OR51T1 OR13F1 CERCAM JDP2 SLC1A7 ADM CYP7B1 MOS MAN2B2 CLIP3 CCDC80 AC138969.4 CXCL6 OR51A7 COL8A1 RP11-342M3.2 CRYGN LBH DCN DNM1P49 OR52W1 KIF2B ST6GALNAC6
COL1A2 ANGPTL2 VSIR OSBPL5 PNMA8B SDK1 ATP8B2 RP11-1212A22.1 OR2C1 PTH1R CTDSP1 NUCB1 EMILIN2 PIP5K1C CARTPT THY1 COMP TRBV10-1 PALM EMILIN1 LRRC52 GJD3 LRRC32 PNPLA2 SORBS3
AC234582.2 PDZRN3 OR4D6 KRTAP27-1 ACVRL1 NUMBL TNFSF12 CH25H ELN TWIST1 TNFAIP6 LRIT1 CTSA MLLT1 OR10J3 TMEM47 SECTM1 IDUA PRG3 LRP3 KCNK2 STC2 MME EHD2 BOC
ABL1 ITGBL1 PODNL1 LMO4 STAT1 STS SRPX EPDR1 KCNJ12 MAGEE2 PF4V1 HGSNAT MYL9 MXD4 FAM47C H6PD COPZ2 RP11-114M1.3 NATD1 PLPPR2 POM121L1P OR10H3 BHLHE22 VSTM4 OAF
OR4B1 OR6Q1 GREM2 TP53I11 FAM20C TRIM8 DMPK OR52J3 PDE4A ADCY3 KCNA4 NID1 PPBPP1 HSD3B7 CDH11 DAAM2 OR5L2 CALHM2 METRNL SLC2A10 PDLIM2 RSPO4 ROR2 NCSTN OSR1
COLEC12 CES1 OR4D2 PDGFRA THBS2 PAM ATP6V0CP3 MTSS2 IGFBP3 AC116050.1 LRRIQ4 OR6V1 CDIPT JCAD GRID1 PKD1P1 SFRP2 CYP1B1 SYDE1 SIX5 LMOD1 ZNRF4 LOX TAS1R2 PXDC1
KCNK18 ARSA HDAC7 ACKR4 PEA15 ZDHHC1 OR4K17 TBC1D17 RIN3 OR1J2 DPT C1QTNF1 GDPD5 SCARF2 PRM2 OR56B3P TFE3 SNX21 LYNX1 TBC1D20 OR7A10 GOLGA6L2 CTHRC1 PRYP1 RGS11
